GO term: 4 iron, 4 sulfur cluster binding
Species: Escherichia coli K-12
Database: Gene Ontology annotations
Description: Binding to a 4 iron, 4 sulfur (4Fe-4S) cluster; this cluster consists of four iron atoms, with the inorganic sulfur atoms found between the irons and acting as bridging ligands.
Identifier: GO:0051539
Synonyms: 4 Fe 4 S cluster binding; 4 iron, 4 sulphur cluster binding; 4Fe-4S cluster binding; iron-sulfur cluster 4Fe-4S binding; iron-sulphur cluster 4Fe-4S binding; tetrairon tetrasulfide cluster binding
Parent terms: is a iron-sulfur cluster binding
Aspect: molecular function
Evidence codes: IBA biological aspect of ancestor; IC inferred by curator; IDA direct assay; IEA electronic annotation; IMP mutant phenotype; ISM sequence model; ISO sequence orthology; ISS sequence or structural similarity; NAS non-traceable author statement; RCA reviewed computational analysis

Genes annotated directly (64):
- acnA (aconitate hydratase 1): enables, IDA PMID:12486059; IDA PMID:7588761; IBA
- acnB (AcnB): enables, IDA PMID:10585860; IEA; IBA
- bioB (biotin synthase): enables, IDA PMID:14967041
- cysI (sulfite reductase, hemoprotein subunit): enables, IDA PMID:6257697; IEA
- dinG (ATP-dependent DNA helicase DinG): enables, IDA PMID:19074432; IBA; IEA
- dmsA (dimethyl sulfoxide reductase subunit A): enables, IMP PMID:21357619; IEA
- dmsB (dimethyl sulfoxide reductase subunit B): enables, IMP PMID:1653010; IDA PMID:2174699; ISM PMID:2174699
- dppD (dipeptide ABC transporter ATP binding subunit DppD): enables, IDA PMID:36635565
- epmB (lysine 2,3-aminomutase): enables, IDA PMID:17042480; IBA
- erpA (iron-sulfur cluster insertion protein ErpA): enables, IDA PMID:17698959; IBA
- fadH (2,4-dienoyl-CoA reductase): enables, IDA PMID:10933894
- fdhF (formate dehydrogenase H): enables, IDA PMID:9036855; IEA
- fdnG (formate dehydrogenase N subunit alpha): enables, IDA PMID:11884747; IEA
- fdnH (formate dehydrogenase N subunit beta): enables, IDA PMID:11884747; IEA
- feoC (Fe(2(+)) transport protein FeoC): enables, IDA PMID:31713418
- fnr (DNA-binding transcriptional dual regulator FNR): enables, IDA PMID:9177174
- frdB (fumarate reductase): enables, IDA PMID:10373108
- fumA (fumarase A): enables, IDA PMID:1329945; IEA
- fumB (fumarase B): enables, IDA PMID:23405168; IEA
- hemN (coproporphyrinogen III dehydrogenase): enables, IDA PMID:12114526; IBA
- hemW (heme chaperone HemW): enables, IDA PMID:29282292; IEA; ISS; IBA
- hyaA (hydrogenase 1 small subunit): enables, IDA PMID:22431599
- hycB (hydrogenase 3): enables, RCA PMID:2187144
- hycF (hydrogenase 3): enables, IEA; RCA PMID:2187144
- hyfH (hydrogenase 4 component H): enables, IEA; ISM PMID:9387241
- hypD (Fe-(CN)2CO cofactor assembly scaffold protein HypD): enables, IDA PMID:15504408; IBA
- ilvD (dihydroxy-acid dehydratase): enables, IDA PMID:8325851
- iscU (scaffold protein for): enables, IDA PMID:21799759
- ispG ((E)-4-hydroxy-3-methylbut-2-enyl-diphosphate synthase (flavodoxin)): enables, IDA PMID:12434382; IEA
- leuC (3-isopropylmalate dehydratase subunit LeuC): enables, IC PMID:17102132; IEA
- lipA (lipoyl synthase): enables, IDA PMID:10747808; IDA PMID:15362861; IEA
- miaB (isopentenyl-adenosine A37 tRNA methylthiolase): enables, IDA PMID:11882645; IEA; IBA
- moaA (GTP 3',8'-cyclase): enables, IEA; ISO PMID:15317939
- mrp (P-loop NTPase family protein Mrp): enables, IBA
- nadA (quinolinate synthase): enables, IDA PMID:15898769; IMP PMID:18674537; IEA
- napA (periplasmic nitrate reductase subunit NapA): enables, IDA PMID:17130127; IEA
- narG (nitrate reductase A subunit alpha): enables, IDA PMID:12910261; IEA
- narH (nitrate reductase A subunit beta): enables, IDA PMID:2985594
- nfuA (iron-sulfur cluster carrier protein NfuA): enables, IDA PMID:18339628; IEA; IBA
- nrdG (anaerobic ribonucleoside-triphosphate reductase activating protein): enables, IDA PMID:10531327; IEA
- nrfC (putative menaquinol-cytochrome c reductase 4Fe-4S subunit): enables, RCA PMID:8057835
- nth (endonuclease III): enables, IDA PMID:1411536; IDA PMID:2548577; IEA
- nuoB (NADH:quinone oxidoreductase subunit B): enables, IMP PMID:12975362; IEA
- nuoF (NADH:quinone oxidoreductase subunit F): enables, IMP PMID:15922336; IEA
- nuoG (NADH:quinone oxidoreductase subunit G): enables, IDA PMID:15520003; IDA PMID:17489563; IDA PMID:17640900; IDA PMID:18603533
- nuoI (NADH:quinone oxidoreductase subunit I): enables, IDA PMID:22474289; IEA
- paoB (aldehyde dehydrogenase, FAD-binding Fe-S subunit): enables, IDA PMID:27622978
- pflA (pyruvate formate-lyase activating enzyme): enables, IDA PMID:9478932; IEA
- phnJ (carbon-phosphorus lyase core complex subunit PhnJ): enables, IDA PMID:22089136; IEA
- preA (dihydropyrimidine dehydrogenase (NAD(+)) subunit PreA): contributes to, IDA PMID:34097066
- preT (dihydropyrimidine dehydrogenase (NAD(+)) subunit PreT): contributes to, IDA PMID:34097066
- rimO (ribosomal protein S12 methylthiotransferase RimO): enables, IDA PMID:19736993; IEA; IBA
- rlmD (23S rRNA m(5)U1939 methyltransferase): enables, IDA PMID:15181002
- rlmN (23S rRNA m(2)A2503 methyltransferase/tRNA m(2)A37 methyltransferase): enables, IDA PMID:20184321; IEA
- sdhB (succinate:quinone oxidoreductase,): enables, IMP PMID:3008846
- sufB (Fe-S cluster scaffold complex subunit SufB): enables, IDA PMID:17350958
- thiH (2-iminoacetate synthase): enables, IDA PMID:17403671; IEA
- trhP (tRNA wobble base hydroxylation protein TrhP): enables, IDA PMID:36635565
- ttcA (tRNA cytosine(32) 2-sulfurtransferase TtcA): enables, IDA PMID:24914049; IEA
- ubiU (ubiquinone biosynthesis protein UbiU): enables, IDA PMID:31289180; IEA
- ubiV (ubiquinone biosynthesis protein UbiV): enables, IDA PMID:31289180; IEA
- ybhJ (putative hydratase YbhJ): enables, IBA
- ydiJ (D-2-hydroxyglutarate dehydrogenase): enables, IDA PMID:25117543
- yhcC (radical SAM family oxidoreductase YhcC): enables, IDA PMID:25117543

Genes annotated directly: enables, IEA (27):
aegA, aslB, edd, fdoG, fdoH, gltD, hycG, hyfI, ispH, mutY, napF, narZ, pflC, queE, rsxB, rsxC, sdaA, sdaB, tdcG, ybiY, ydeM, ydeP, ygfT, ygiQ, yjjW,
ynfE, ynfF

Complexes and other annotated entities (1):
- thiG-thiH thiazole phosphate synthase complex: enables, NAS PMID:12650933
